Gene list: Bone marrow_CT2_early erythroid
Species: Homo sapiens
Database: Harmonizome dataset HuBMAP ASCT+B Annotations
Link: http://purl.obolibrary.org/obo/CL_0000764
Set type: cell type
Association: gene-cell type associations from curated genetic association studies
Measurement: association by various assays and literature curation

Genes (10):
MYC CD36 TFRC KLF1 GATA1 KCNH2 PRSS57 KIT APOC1 EPCAM
